Relations of Homo sapiens ZNF100 in curated interaction databases, through Pathway Commons

ZNF100 interacts with ABT1 (BioGRID) [PMID 33961781]; ANOS1 (BioGRID) [PMID 33961781]; ARHGAP24 (BioGRID) [PMID 36168627]; CUL3 (BioGRID) [PMID 35563538]; FGF3 (IntAct/BioGRID) [PMID 28514442, 33961781]; FGFBP1 (BioGRID) [PMID 33961781]; HYPK (BioGRID) [PMID 23272104]; KRTAP12-2 (IntAct/BioGRID) [PMID 32296183]; LRP3 (BioGRID) [PMID 33961781]; NEUROG3 (IntAct/BioGRID) [PMID 28514442, 33961781]; POLR2F (BioGRID) [PMID 33961781]; RPL27A (BioGRID) [PMID 33961781]; TIMM50 (IntAct/BioGRID) [PMID 28514442, 33961781]; TNFRSF19 (IntAct/BioGRID) [PMID 28514442, 33961781]; TRIM28 (BioGRID) [PMID 33961781, 35271311]; VIRMA (BioGRID) [PMID 29507755]; ZNF467 (BioGRID) [PMID 33961781]; ZNF653 (BioGRID) [PMID 33961781].